Monodelphis domestica: curated Gene Ontology annotations (part 2 of 2)
Source: UniProt-GOA
Evidence codes: IMP mutant phenotype; ISS sequence or structural similarity

regulation of cell shape (biological process, GO:0008360)
- VEGFA: involved in, ISS

regulation of cholesterol efflux (biological process, GO:0010874)
- NAXE: involved in, ISS

regulation of epithelial to mesenchymal transition (biological process, GO:0010717)
- TGFBR1: involved in, ISS

regulation of gene expression (biological process, GO:0010468)
- TGFBR1: involved in, ISS

regulation of insulin secretion (biological process, GO:0050796)
- TFAP2B: involved in, ISS

regulation of ketone biosynthetic process (biological process, GO:0010566)
- SIRT5: involved in, ISS

regulation of multicellular organism growth (biological process, GO:0040014)
- MBD5: involved in, ISS

regulation of pro-B cell differentiation (biological process, GO:2000973)
- FLCN: involved in, ISS

regulation of signaling receptor activity (biological process, GO:0010469)
- CGA: involved in, ISS

regulation of smoothened signaling pathway (biological process, GO:0008589)
- GAS1: involved in, ISS

regulation of transcription by RNA polymerase II (biological process, GO:0006357)
- TFAP2B: involved in, ISS

regulation of transforming growth factor beta2 production (biological process, GO:0032909)
- TGFB2: involved in, ISS

replicative senescence (biological process, GO:0090399)
- MME: involved in, ISS

respiratory electron transport chain (biological process, GO:0022904)
- PPARGC1A: involved in, ISS

response to axon injury (biological process, GO:0048678)
- DPYSL3: involved in, ISS

response to cold (biological process, GO:0009409)
- HSPD1 (60 kDa heat shock protein, mitochondrial): involved in, ISS
- HSPA2 (Heat shock-related 70 kDa protein 2): involved in, ISS

response to growth hormone (biological process, GO:0060416)
- F6VH37 (Insulin-like growth factor-binding protein 5): involved in, ISS
- AKT1 (RAC-alpha serine/threonine-protein kinase): involved in, ISS

response to heat (biological process, GO:0009408)
- HSPA2: involved in, ISS

response to hypoxia (biological process, GO:0001666)
- TGFB3: involved in, ISS
- VEGFA: involved in, ISS

response to insulin-like growth factor stimulus (biological process, GO:1990418)
- AKT1: involved in, ISS

response to light stimulus (biological process, GO:0009416)
- GNAT1 (G protein subunit alpha transducin 1): involved in, ISS (part of pinealocyte; part of pineal body)

response to muscle activity (biological process, GO:0014850)
- PPARGC1A: involved in, ISS
- CAPN3: involved in, ISS

response to progesterone (biological process, GO:0032570)
- TGFB2: involved in, ISS
- TGFB3: involved in, ISS

response to wounding (biological process, GO:0009611)
- TGFB2: involved in, ISS

response to xenobiotic stimulus (biological process, GO:0009410)
- PTPRM: involved in, ISS

response to zinc ion (biological process, GO:0010043)
- CRIP1: involved in, ISS

retina layer formation (biological process, GO:0010842)
- PTPRM: involved in, ISS

retinal ganglion cell axon guidance (biological process, GO:0031290)
- PTPRM: involved in, ISS

ribosomal small subunit biogenesis (biological process, GO:0042274)
- RPS4X (Small ribosomal subunit protein eS4, X isoform): involved in, ISS

salivary gland morphogenesis (biological process, GO:0007435)
- TGFB2: involved in, ISS
- TGFB3: involved in, ISS

sarcomere organization (biological process, GO:0045214)
- ACTN1 (Actinin alpha 1): involved in, ISS (occurs in skeletal muscle myoblast)
- CAPN3: involved in, ISS

self proteolysis (biological process, GO:0097264)
- CAPN3: involved in, ISS

sensory perception of pain (biological process, GO:0019233)
- MME: involved in, ISS

signal transduction (biological process, GO:0007165)
- TGFB2: involved in, ISS
- PTPRM: involved in, ISS

signaling (biological process, GO:0023052)
- TGFB2: involved in, ISS

skeletal muscle fiber development (biological process, GO:0048741)
- ACTN1: involved in, ISS (occurs in skeletal muscle myoblast)

skeletal muscle satellite cell migration (biological process, GO:1902766)
- F6WTQ2 (Ras homolog family member B): involved in, ISS
- RHOC (Ras homolog family member C): involved in, ISS

spliceosomal complex disassembly (biological process, GO:0000390)
- TFIP11 (Tuftelin-interacting protein 11): involved in, ISS

spliceosomal snRNP assembly (biological process, GO:0000387)
- SNRPB: involved in, ISS

sprouting angiogenesis (biological process, GO:0002040)
- NAXE: involved in, ISS

sympathetic nervous system development (biological process, GO:0048485)
- TFAP2B: involved in, ISS

thyroid hormone receptor signaling pathway (biological process, GO:0002154)
- MED1: involved in, ISS

transforming growth factor beta receptor signaling pathway (biological process, GO:0007179)
- TGFB2: involved in, ISS
- TGFB3: involved in, ISS
- TGFBR1: involved in, ISS

vascular endothelial growth factor receptor signaling pathway (biological process, GO:0048010)
- SULF1: involved in, ISS
- VEGFA: involved in, ISS

wound healing, spreading of cells (biological process, GO:0044319)
- F6WTQ2: involved in, ISS
- RHOC: involved in, ISS

3',5'-cGMP-stimulated cyclic-nucleotide phosphodiesterase activity (molecular function, GO:0004118)
- PDE10A (Phosphodiesterase): enables, ISS

A2-type glycerophospholipase activity (molecular function, GO:0004623)
- PLB1 (Phospholipase B1, membrane-associated): enables, ISS

ATP binding (molecular function, GO:0005524)
- MYO1B: enables, ISS

ATP hydrolysis activity (molecular function, GO:0016887)
- TCP1 (T-complex protein 1 subunit alpha): enables, ISS

DH domain binding (molecular function, GO:0097161)
- EPHA4: enables, ISS

DNA binding (molecular function, GO:0003677)
- PPARGC1A: enables, ISS

DNA binding, bending (molecular function, GO:0008301)
- C7E652: enables, ISS

DNA nucleotidylexotransferase activity (molecular function, GO:0003912)
- DNTT: enables, ISS

DNA polymerase activity (molecular function, GO:0034061)
- DNTT: enables, ISS

DNA-binding transcription factor activity (molecular function, GO:0003700)
- TFAP2B: enables, ISS
- NFKB1: enables, ISS

DNA-binding transcription factor activity, RNA polymerase II-specific (molecular function, GO:0000981)
- TFAP2B: enables, ISS

DNA-binding transcription factor binding (molecular function, GO:0140297)
- EIF4E (Eukaryotic translation initiation factor 4E): enables, ISS

GDP-mannose 4,6-dehydratase activity (molecular function, GO:0008446)
- GMDS: enables, ISS

GTPase activity (molecular function, GO:0003924)
- NRAS: enables, ISS
- DNM1L: enables, ISS

L-isoleucine transmembrane transporter activity (molecular function, GO:0015188)
- SLC6A20: enables, IMP (has target start location external side of plasma membrane; has target end location cytoplasmic side of plasma membrane; part of L-isoleucine import across plasma membrane) PMID:16234310

L-lactate dehydrogenase (NAD+) activity (molecular function, GO:0004459)
- LDHB (L-lactate dehydrogenase B chain): enables, ISS
- LDHA (L-lactate dehydrogenase A chain): enables, ISS

N-acetylglucosamine-6-sulfatase activity (molecular function, GO:0008449)
- SULF1: enables, ISS

NAD(P)HX epimerase activity (molecular function, GO:0052856)
- NAXE: enables, ISS

NADH dehydrogenase (ubiquinone) activity (molecular function, GO:0008137)
- MT-ND4L (NADH-ubiquinone oxidoreductase chain 4L): enables, ISS

NADP+ binding (molecular function, GO:0070401)
- GMDS: enables, ISS

RNA polymerase II cis-regulatory region sequence-specific DNA binding (molecular function, GO:0000978)
- NRF1 (Nuclear respiratory factor 1 NLS/DNA-binding dimerisation domain-containing protein): enables, ISS

SH3 domain binding (molecular function, GO:0017124)
- DPYSL3: enables, ISS

SMAD binding (molecular function, GO:0046332)
- MAGI2: enables, ISS

all-trans-retinyl-ester hydrolase, 11-cis retinol forming activity (molecular function, GO:0052885)
- RPE65 (Retinoid isomerohydrolase): enables, ISS

alpha-actinin binding (molecular function, GO:0051393)
- ACTN1: enables, ISS

amyloid-beta binding (molecular function, GO:0001540)
- TGFB2: enables, ISS

arylsulfatase activity (molecular function, GO:0004065)
- SULF1: enables, ISS

beta-1 adrenergic receptor binding (molecular function, GO:0031697)
- MAGI2: enables, ISS

cAMP binding (molecular function, GO:0030552)
- PDE10A: enables, ISS

cadherin binding (molecular function, GO:0045296)
- PTPRM: enables, ISS

calcium ion binding (molecular function, GO:0005509)
- PPP3CB: enables, ISS
- CAPN3: enables, ISS

calmodulin binding (molecular function, GO:0005516)
- PPP3CB: enables, ISS

carbonate dehydratase activity (molecular function, GO:0004089)
- CA1 (Carbonic anhydrase 1): enables, ISS

cardiolipin binding (molecular function, GO:1901612)
- RPE65: enables, ISS

catalytic activity (molecular function, GO:0003824)
- CAPN3: enables, ISS

chemoattractant activity (molecular function, GO:0042056)
- VEGFA: enables, ISS

chondroitin sulfate binding (molecular function, GO:0035374)
- DPYSL3: enables, ISS

chromatin DNA binding (molecular function, GO:0031490)
- PPARGC1A: enables, ISS

chromatin binding (molecular function, GO:0003682)
- MED1: enables, ISS

creatine kinase activity (molecular function, GO:0004111)
- CKB (Creatine kinase B-type): enables, ISS

cyanamide hydratase activity (molecular function, GO:0018820)
- CA1: enables, ISS

cysteine-type deubiquitinase activity (molecular function, GO:0004843)
- UCHL1 (Ubiquitin carboxyl-terminal hydrolase isozyme L1): enables, ISS

cysteine-type endopeptidase activity (molecular function, GO:0004197)
- CASP8: enables, ISS

cysteine-type peptidase activity (molecular function, GO:0008234)
- CAPN3: enables, ISS

cytokine activity (molecular function, GO:0005125)
- VEGFA: enables, ISS

cytoskeletal protein binding (molecular function, GO:0008092)
- NEBL: enables, ISS

dolichyl-diphosphooligosaccharide-protein glycotransferase activity (molecular function, GO:0004579)
- STT3A: enables, ISS

enzyme binding (molecular function, GO:0019899)
- PPP3CB: enables, ISS
- EIF4E: enables, ISS

ephrin receptor activity (molecular function, GO:0005003)
- EPHA1: enables, ISS
- EPHA4: enables, ISS

eukaryotic initiation factor 4G binding (molecular function, GO:0031370)
- EIF4E: enables, ISS

fibronectin binding (molecular function, GO:0001968)
- VEGFA: enables, ISS

follicle-stimulating hormone activity (molecular function, GO:0016913)
- FSHB: enables, ISS
- CGA: enables, ISS

four-way junction DNA binding (molecular function, GO:0000400)
- C7E652: enables, ISS

growth factor activity (molecular function, GO:0008083)
- VEGFA: enables, ISS

heparin binding (molecular function, GO:0008201)
- VEGFA: enables, ISS

identical protein binding (molecular function, GO:0042802)
- TGFB3: enables, ISS
- DPYSL3: enables, ISS

insulin-like growth factor binding (molecular function, GO:0005520)
- IGF1R (Tyrosine-protein kinase receptor): enables, ISS

integrin binding (molecular function, GO:0005178)
- FGF2: enables, ISS

metalloendopeptidase activity (molecular function, GO:0004222)
- MME: enables, ISS

microfilament motor activity (molecular function, GO:0000146)
- MYO1B: enables, ISS

molecular adaptor activity (molecular function, GO:0060090)
- CAPN3: enables, ISS

nuclear thyroid hormone receptor binding (molecular function, GO:0046966)
- MED1: enables, ISS

outward rectifier potassium channel activity (molecular function, GO:0015271)
- KCNK2: enables, ISS

peptidase activity (molecular function, GO:0008233)
- CAPN3: enables, ISS

peptide binding (molecular function, GO:0042277)
- MME: enables, ISS
- CRIP1: enables, ISS

peptidyl-prolyl cis-trans isomerase activity (molecular function, GO:0003755)
- PPIB: enables, ISS

phosphatase binding (molecular function, GO:0019902)
- MAGI2: enables, ISS

phosphatidate cytidylyltransferase activity (molecular function, GO:0004605)
- CDS1: enables, ISS

phosphatidylcholine binding (molecular function, GO:0031210)
- RPE65: enables, ISS

phosphatidylcholine lysophospholipase A1 activity (molecular function, GO:0004622)
- PLB1: enables, ISS

phosphatidylinositol-3,4,5-trisphosphate binding (molecular function, GO:0005547)
- MYO1B: enables, ISS

phosphatidylinositol-3-phosphate phosphatase activity (molecular function, GO:0004438)
- MTMR1 (Myotubularin related protein 1): enables, ISS

phosphatidylinositol-4,5-bisphosphate binding (molecular function, GO:0005546)
- MYO1B: enables, ISS

phosphatidylinositol-4,5-bisphosphate phospholipase C activity (molecular function, GO:0004435)
- PLCB1 (1-phosphatidylinositol 4,5-bisphosphate phosphodiesterase): enables, ISS

phosphatidylserine binding (molecular function, GO:0001786)
- RPE65: enables, ISS

platelet-derived growth factor receptor binding (molecular function, GO:0005161)
- VEGFA: enables, ISS

potassium ion leak channel activity (molecular function, GO:0022841)
- KCNK2: enables, ISS

prostaglandin-I synthase activity (molecular function, GO:0008116)
- PTGIS: enables, ISS

protein homodimerization activity (molecular function, GO:0042803)
- TGFB2: enables, ISS
- NRF1: enables, ISS
- ACTN1: enables, ISS
- DNM1L: enables, ISS

protein phosphatase 2B binding (molecular function, GO:0030346)
- PPP3CB: enables, ISS

protein serine/threonine phosphatase activity (molecular function, GO:0004722)
- DUSP29: enables, ISS

protein tyrosine phosphatase activity (molecular function, GO:0004725)
- DUSP29: enables, ISS

protein tyrosine/serine/threonine phosphatase activity (molecular function, GO:0008138)
- DUSP29: enables, ISS

protein-malonyllysine demalonylase activity (molecular function, GO:0036054)
- SIRT5: enables, ISS

protein-succinyllysine desuccinylase activity (molecular function, GO:0036055)
- SIRT5: enables, ISS

receptor ligand activity (molecular function, GO:0048018)
- VEGFA: enables, ISS

sequence-specific DNA binding (molecular function, GO:0043565)
- TFAP2B: enables, ISS

signaling receptor binding (molecular function, GO:0005102)
- TGFB2: enables, ISS

signaling receptor complex adaptor activity (molecular function, GO:0030159)
- MAGI2: enables, ISS

sodium ion binding (molecular function, GO:0031402)
- CAPN3: enables, ISS

structural constituent of muscle (molecular function, GO:0008307)
- CAPN3: enables, ISS

titin binding (molecular function, GO:0031432)
- CAPN3: enables, ISS

transcription cis-regulatory region binding (molecular function, GO:0000976)
- NFKB1: enables, ISS

transcription coactivator activity (molecular function, GO:0003713)
- MED1: enables, ISS
- PPARGC1A: enables, ISS

transcription coregulator activity (molecular function, GO:0003712)
- MED1: enables, ISS

transcription corepressor activity (molecular function, GO:0003714)
- MED1: enables, ISS
- HDAC3 (Histone deacetylase 3): enables, ISS

transforming growth factor beta binding (molecular function, GO:0050431)
- TGFB3: enables, ISS
- TGFBR1: enables, ISS

transforming growth factor beta receptor activity, type I (molecular function, GO:0005025)
- TGFBR1: enables, ISS

transforming growth factor beta receptor binding (molecular function, GO:0005160)
- TGFB2: enables, ISS

transmembrane receptor protein tyrosine phosphatase activity (molecular function, GO:0005001)
- PTPRM: enables, ISS

triacylglycerol lipase activity (molecular function, GO:0004806)
- PLB1: enables, ISS

type I transforming growth factor beta receptor binding (molecular function, GO:0034713)
- TGFB3: enables, ISS

type II activin receptor binding (molecular function, GO:0070699)
- MAGI2: enables, ISS

type II transforming growth factor beta receptor binding (molecular function, GO:0005114)
- TGFB2: enables, ISS
- TGFB3: enables, ISS

type III transforming growth factor beta receptor binding (molecular function, GO:0034714)
- TGFB2: enables, ISS
- TGFB3: enables, ISS

vascular endothelial growth factor receptor 1 binding (molecular function, GO:0043183)
- VEGFA: enables, ISS

vascular endothelial growth factor receptor 2 binding (molecular function, GO:0043184)
- VEGFA: enables, ISS

vascular endothelial growth factor receptor binding (molecular function, GO:0005172)
- VEGFA: enables, ISS

vinculin binding (molecular function, GO:0017166)
- ACTN1: enables, ISS

zinc ion binding (molecular function, GO:0008270)
- MME: enables, ISS
- CRIP1: enables, ISS
- TES: enables, ISS

SMN-Sm protein complex (cellular component, GO:0034719)
- SNRPB: part of, ISS

T-tubule (cellular component, GO:0030315)
- CAPN3: located in, ISS

U1 snRNP (cellular component, GO:0005685)
- SNRPC (U1 small nuclear ribonucleoprotein C): part of, ISS
- SNRPB: part of, ISS

U2-type catalytic step 2 spliceosome (cellular component, GO:0071007)
- SNRPB: part of, ISS

U2-type post-mRNA release spliceosomal complex (cellular component, GO:0071008)
- TFIP11: part of, ISS

U2-type precatalytic spliceosome (cellular component, GO:0071005)
- SNRPB: part of, ISS

U2-type spliceosomal complex (cellular component, GO:0005684)
- SNRPB: part of, ISS

U4 snRNP (cellular component, GO:0005687)
- SNRPB: part of, ISS

U4/U6 x U5 tri-snRNP complex (cellular component, GO:0046540)
- SNRPB: part of, ISS

U7 snRNP (cellular component, GO:0005683)
- SNRPB: part of, ISS

Z disc (cellular component, GO:0030018)
- NEBL: located in, ISS
- CAPN3: located in, ISS

adherens junction (cellular component, GO:0005912)
- PTPRM: located in, ISS

apical plasma membrane (cellular component, GO:0016324)
- PLB1: located in, ISS

axon (cellular component, GO:0030424)
- MME: located in, ISS

bicellular tight junction (cellular component, GO:0005923)
- MAGI2: located in, ISS
- ACTN1: located in, ISS

brush border (cellular component, GO:0005903)
- VCL (Vinculin): located in, ISS
- MYO1B: located in, ISS
- MME: located in, ISS

calcineurin complex (cellular component, GO:0005955)
- PPP3CB: part of, ISS

caveola (cellular component, GO:0005901)
- PTGIS: located in, ISS

cell body (cellular component, GO:0044297)
- ACTC1: located in, ISS (part of mesenchymal stem cell)
- ACTG2: located in, ISS (part of mesenchymal stem cell)
- DPYSL3: located in, ISS

cell leading edge (cellular component, GO:0031252)
- ACTN1: located in, ISS

cell periphery (cellular component, GO:0071944)
- MYO1B: located in, ISS

cell surface (cellular component, GO:0009986)
- SULF1: located in, ISS
- VEGFA: located in, ISS

cell-cell contact zone (cellular component, GO:0044291)
- FLCN: colocalizes with, ISS

chaperonin-containing T-complex (cellular component, GO:0005832)
- TCP1: part of, ISS

cytoplasm (cellular component, GO:0005737)
- RPS4X: located in, ISS
- KRAS (GTPase KRas): located in, ISS
- MAGI2: located in, ISS
- APOBEC1: located in, ISS
- DUSP29: located in, ISS
- EIF4E: located in, ISS
- MTMR1: located in, ISS
- ACTC1: located in, ISS (part of mesenchymal stem cell)
- MYO1B: located in, ISS
- MME: located in, ISS
- EPHA4: located in, ISS
- CRIP1: located in, ISS
- EIF2S1 (Eukaryotic translation initiation factor 2 subunit 1): located in, ISS
- CA1: located in, ISS
- FLCN: located in, ISS
- ACTG2: located in, ISS (part of mesenchymal stem cell)
- VEGFA: located in, ISS
- CAPN3: located in, ISS
- TES: located in, ISS

cytoplasmic side of plasma membrane (cellular component, GO:0009898)
- KRAS: located in, ISS

cytoskeleton (cellular component, GO:0005856)
- LOC100024060 (Actin, cytoplasmic 1): located in, ISS

cytosol (cellular component, GO:0005829)
- DNM1L: located in, ISS
- SNRPB: located in, ISS
- SIRT5: located in, ISS
- CAPN3: located in, ISS
- DPYSL3: located in, ISS

dendrite (cellular component, GO:0030425)
- MME: located in, ISS

dense body (cellular component, GO:0097433)
- LOC100024060: located in, ISS
- ACTN1: located in, ISS

endoplasmic reticulum (cellular component, GO:0005783)
- CDS1: located in, ISS
- PTGIS: located in, ISS
- SULF1: located in, ISS

endoplasmic reticulum membrane (cellular component, GO:0005789)
- CDS1: located in, ISS

exocytic vesicle (cellular component, GO:0070382)
- DPYSL3: colocalizes with, ISS

extracellular matrix (cellular component, GO:0031012)
- TGFB2: located in, ISS
- TGFB3: located in, ISS

extracellular region (cellular component, GO:0005576)
- SPINK1 (Serine protease inhibitor Kazal-type 1): located in, ISS
- CKB: located in, ISS
- TGFB2: located in, ISS
- FSHB: located in, ISS
- CGA: located in, ISS
- SULF1: located in, ISS
- VEGFA: located in, ISS
- FGF2: located in, ISS
- DPYSL3: located in, ISS
- WNT2 (Protein Wnt-2): located in, ISS

filamentous actin (cellular component, GO:0031941)
- DPYSL3: part of, ISS

filopodium (cellular component, GO:0030175)
- ACTC1: located in, ISS (part of mesenchymal stem cell)
- MYO1B: located in, ISS
- ACTG2: located in, ISS (part of mesenchymal stem cell)

focal adhesion (cellular component, GO:0005925)
- LOC100024060: located in, ISS
- ACTN1: located in, ISS

follicle-stimulating hormone complex (cellular component, GO:0016914)
- FSHB: part of, ISS
- CGA: part of, ISS

growth cone (cellular component, GO:0030426)
- DPYSL3: located in, ISS

inner dense plaque of desmosome (cellular component, GO:0090637)
- VCL: located in, ISS
- ACTN1: located in, ISS

lamellipodium (cellular component, GO:0030027)
- PTPRM: located in, ISS
- ACTC1: located in, ISS (part of mesenchymal stem cell)
- ACTN1: located in, ISS
- ACTG2: located in, ISS (part of mesenchymal stem cell)
- DPYSL3: located in, ISS

lateral plasma membrane (cellular component, GO:0016328)
- ACTN1: located in, ISS

mediator complex (cellular component, GO:0016592)
- MED1: part of, ISS

membrane (cellular component, GO:0016020)
- RPE65: located in, ISS
- GNA11: located in, ISS (part of retina; part of pineal body)
- GNAT1: located in, ISS (part of pinealocyte; part of pineal body)
- TGFBR1: located in, ISS
- GNAQ: located in, ISS (part of retina; part of pineal body)

membrane raft (cellular component, GO:0045121)
- SULF1: located in, ISS

methylosome (cellular component, GO:0034709)
- SNRPB: part of, ISS

midbody (cellular component, GO:0030496)
- FLCN: colocalizes with, ISS

mitochondrial inner membrane (cellular component, GO:0005743)
- MT-ND4L: located in, ISS
- LDHB: located in, ISS
- MT-CYB (Cytochrome b): located in, ISS

mitochondrion (cellular component, GO:0005739)
- DNM1L: located in, ISS
- SIRT5: located in, ISS

myofibril (cellular component, GO:0030016)
- CAPN3: located in, ISS

neuron projection terminus (cellular component, GO:0044306)
- MME: located in, ISS

nucleolus (cellular component, GO:0005730)
- CDKN2A: located in, ISS
- MED1: located in, ISS

nucleoplasm (cellular component, GO:0005654)
- CDKN2A: located in, ISS

nucleus (cellular component, GO:0005634)
- MAGI2: located in, ISS
- APOBEC1: located in, ISS
- NRF1: located in, ISS
- DUSP29: located in, ISS
- ACTR6 (Actin-related protein 6): located in, ISS
- DNTT: located in, ISS
- MED1: located in, ISS
- SNRPB: located in, ISS
- PPARGC1A: located in, ISS
- TFAP2B: located in, ISS
- PTGIS: located in, ISS
- FLCN: located in, ISS
- CAPN3: located in, ISS
- FGF2: located in, ISS

oligosaccharyltransferase complex (cellular component, GO:0008250)
- STT3A: part of, ISS
- DAD1: part of, ISS

outer dense plaque of desmosome (cellular component, GO:0090636)
- VCL: located in, ISS
- ACTN1: located in, ISS

perinuclear region of cytoplasm (cellular component, GO:0048471)
- MAGI2: located in, ISS
- EIF4E: located in, ISS
- PTPRM: located in, ISS

photoreceptor outer segment (cellular component, GO:0001750)
- GNA11: located in, ISS (part of retina)
- GNAQ: located in, ISS (part of retina)

plasma membrane (cellular component, GO:0005886)
- LOC100024060: located in, ISS
- VCL: located in, ISS
- KRAS: located in, ISS
- MAGI2: located in, ISS
- PRKCA (Protein kinase C): located in, ISS
- MTMR1: located in, ISS
- GAS1: located in, ISS
- IGF1R: located in, ISS
- MYO1B: located in, ISS
- MME: located in, ISS
- FLCN: located in, ISS
- CAPN3: located in, ISS
- KCNK2: located in, ISS

postsynaptic density (cellular component, GO:0014069)
- MAGI2: located in, ISS

protein-containing complex (cellular component, GO:0032991)
- PPIB: part of, ISS
- CAPN3: part of, ISS

respiratory chain complex I (cellular component, GO:0045271)
- MT-ND4L: part of, ISS

ribonucleoprotein complex (cellular component, GO:1990904)
- RPS4X: part of, ISS

ribosome (cellular component, GO:0005840)
- RPS4X: located in, ISS

ripoptosome (cellular component, GO:0097342)
- CASP8: part of, ISS

sarcolemma (cellular component, GO:0042383)
- ACTN1: located in, ISS

secretory granule (cellular component, GO:0030141)
- VEGFA: located in, ISS

slit diaphragm (cellular component, GO:0036057)
- MAGI2: located in, ISS

small-subunit processome (cellular component, GO:0032040)
- RPS4X: part of, ISS

smooth muscle dense body (cellular component, GO:0030486)
- ACTN1: located in, ISS

spliceosomal complex (cellular component, GO:0005681)
- TFIP11: part of, ISS

stress fiber (cellular component, GO:0001725)
- NEBL: located in, ISS
- ACTN1: located in, ISS

synapse (cellular component, GO:0045202)
- MAGI2: located in, ISS
- MME: located in, ISS

synaptic vesicle (cellular component, GO:0008021)
- MME: located in, ISS

terminal web (cellular component, GO:1990357)
- VCL: located in, ISS
- ACTN1: located in, ISS

zonula adherens (cellular component, GO:0005915)
- VCL: located in, ISS
- ACTN1: located in, ISS
